Disease: Noonan syndrome with multiple lentigines
Species: Homo sapiens
Database: Orphanet rare diseases and associated genes
Description: A rare multisystem genetic disorder characterized by cutaneous lentigines, hypertrophic cardiomyopathy, short stature, pectus deformity, and dysmorphic facial features.
Identifier: ORPHA:500
Parent terms: is a Syndrome associated with hypertrophic cardiomyopathy; is a Noonan syndrome and Noonan-related syndrome; is a Malformation syndrome with hamartosis; is a Rare developmental defect with skin/mucosae involvement; is a Multiple congenital anomalies/dysmorphic syndrome without intellectual disability; is a Rare syndromic genetic deafness; is a Genetic hyperpigmentation of the skin; is a Polymalformative genetic syndrome with increased risk of developing cancer; is a Inherited hematologic cancer-predisposing syndrome; is a Genetic multiple congenital anomalies/dysmorphic syndrome without intellectual disability; is a Hyperpigmentation of the skin

Associated genes (3):
- BRAF (B-Raf proto-oncogene, serine/threonine kinase): disease-causing germline mutation(s), PMID:20301557
- PTPN11 (protein tyrosine phosphatase non-receptor type 11): disease-causing germline mutation(s), PMID:20301557
- RAF1 (Raf-1 proto-oncogene, serine/threonine kinase): disease-causing germline mutation(s) (gain of function), PMID:20301557
